# Effector memory CD8+ T cell, Liver

Organism: Homo sapiens
Source: CellMarker 2.0
Tissue: Liver
Condition: normal

Marker genes (5):
- CXCR3 (C-X-C motif chemokine receptor 3): experiment (PMID 32351704)
- CD52 (CD52 molecule): experiment (PMID 32351704)
- CD8A (CD8 subunit alpha): experiment (PMID 32351704)
- ITGA1 (integrin subunit alpha 1): experiment (PMID 32351704)
- CD8B (CD8 subunit beta): experiment (PMID 32351704)

Cell Ontology: CL:0000913
Papers: Single-cell RNA sequencing reveals the heterogeneity of liver-resident immune cells in human. Cell discovery 2020 (PMID 32351704)
